Transcription factor: TBX19 (T-box transcription factor 19)
Species: Homo sapiens
Database: ChEA3 tissue library, fibroblast
Content: genes co-expressed with the factor in samples of this tissue

Co-expressed genes (300):
MTHFR, ZBP1, PRG2, MTCO1P53, L3MBTL4, RHBG, HES2, UPB1, CD38, MTND2P24, LAX1, CCNP, EEF1DP3, RP11-1109M24.13, TBC1D20, SLC25A41, APEX2, NPAP1P2, NAP1L6P, UROS, POLR3K, PNISR, LAG3, RP4-796I17.5, AC113404.1,
SLC9A4, MAGEA10, LAMC3, DOCK8-AS1, NICN1, GALNT9, RP11-820K3.3, LILRA2, SYT17, NEDD8-MDP1, PRKCZ, ZNF101, ZNF587B, EFCAB5, HEATR4, KCNT1, GIMAP2, RADIL, FYB2, PSMB7, RP11-574E24.3, WDR59, CLDN19, DNAAF10, VAX1,
HNF4G, COQ4, ANG, BIVM, HGSNAT, SLC37A3, SVOP, PCDH11Y, CTD-2528L19.3, POLR2M, DGCR8, UNGP1, ERICH3, FBXO46, ZNF577, ZNF704, RP11-542C16.2, CASQ1, FHIP2A, OLA1P2, ZNF575, PHF12, KREMEN1, BTNL9, ADGRF2P,
TMEM116, RP11-209M4.1, OR10V3P, APOBEC3A, TMEM167AP1, RUSC1, SLC19A4P, RP11-58E21.1, PADI4, PEX16, KLB, GOLGA8B, F8A1, PPP1R2P1, C19orf25, GPR65, KCNAB3, TESC, PTK6, SPMIP8, SERBP1P1, GSDMA, HSPD1P6, LRTM2, PCDHA9,
CLNK, SKOR1, TMC7, PLA2G6, WDR73, EIF1AD, CCZ1B, DHFR2, GEMIN6, NIBAN3, SLC35G5, NMNAT1, RP11-11M20.2, SLAMF6, CCDC30, CNGA1, RP11-428G5.7, RPSAP36, MAST1, SLC3A1, CRYGS, ZNF670-ZNF695, CTD-2006C1.10, STEEP1, NLRP8,
KIAA1614, PALM, DENND4C, COX6CP12, FANCE, AGPAT4, STX8, NUFIP1, TOX3, BICRA, RSU1P2, CTD-2192J16.17, MGC2752, RBPJP7, NUDT6, PLEKHG3, IQANK1, MALSU1, ATP2B2, MYO18A, ACSBG1, RBM3, AD000671.6, RP11-809N15.3, BRCA1,
RP11-331G2.6, EXO5, WDR7, PLA2G2C, RP11-111F5.6, KLF5, OR7E94P, RP11-351O1.4, PLA2G4E, MC2R, SPG7, ARHGAP42P5, SH2D3A, AARD, SSX5, RP11-791G16.2, CDC20B, BHMT2, CEACAM8, NBPF11, MRPL48, MTND4P13, CEP135, CRACR2A, C19orf47,
RP11-1109M24.14, SLA2, OTUD6A, MIA2, RSPO1, MAX, TAC4, EXOC3L4, ARHGAP42P4, CCDC28A-AS1, KLHL26, PRKXP1, ZBTB3, ICAM2, SENP8, ATP6V0D2, ADGRD2, KCTD19, MYL10, NME6, ZNF878, RP11-570L14.1, DNAH17, BCAM, SCN1A,
PDHX, MED15P9, UBE2L5, SRL, GSTT4, LMX1B, OR2AE1, KCNG4, XRN2, LYL1, CARD14, H3P16, SUN3, ANKRD26, ZNF621, NLRP12, BPIFB1, SNRK, RP1-217P22.2, LRRC25, RPL26P19, ATP5MF, PTCD2, ZNF257, ANKRD44,
GGT6, FHIT, RP11-776K3.1, BNIP3P25, RP4-635E18.9, BORCS7, GLULP6, LRRC36, PRKN, ABO, FAM153B, SIN3B, CCDC122, TUBB4A, MRPS31P5, STKLD1, APELA, CTD-2179L22.1, NXF1, UFC1, DNAH2, KLHL8, LSAMP, TMEM145, PLEKHD1,
RP11-225N10.3, GOLGA8R, ZNF232, SMPD3, DNAJC12, ASCC3, PNPLA2, TMPRSS11BNL, B3GALT5, GOLGA6L4, SPN, NPAP1P3, TNRC6A, BDH1, ARL5AP2, GYG2P1, GMFG, MSH5, NFATC4, MORN1, SDE2, CLN3, PXMP4, ZNF829, AP003068.18,
OCLN, HHLA2, ZNF644, MED11, MILR1, N4BP2L2, CCM2, RPH3AL, PRKRA, HSD17B13, RP11-270M14.1, MRPL53, BRIX1P1, RP11-91P24.1, NUMBL, TADA3, C1orf167, CLEC3A, TMC4, NLRC3, RPL21P122, PMM1, CTD-3088G3.8, CYP8B1, RP13-130D24.1
